# Butter/spreadable butter used 1428 1

Organism: Homo sapiens
Source: Enrichr library UK Biobank GWAS v1
Set type: genes mapped to variants associated with a trait
Resource: https://www.ukbiobank.ac.uk/tag/gwas/

Genes (13):
CCDC171 LSAMP APOE ZEB2 PMM1 OR51L1 LPA IRF2BP2 EP300 LRRIQ3 B4GALNT2 APOC1 DCDC1
